Organism: Homo sapiens
Source: miEAA, miRTarBase mature

microRNAs (8):
- hsa-miR-6809-3p
- hsa-miR-6715a-3p
- hsa-miR-519d-5p
- hsa-miR-6833-3p
- hsa-miR-3934-3p
- hsa-miR-4768-5p
- hsa-miR-1250-3p
- hsa-miR-4753-3p

microRNA set: FAM166B
